Organism: Rattus norvegicus
Source: Reactome, Enrichment Map gene sets
Note: members projected from human orthologs

Genes (40):
- Rapgef1 (Rap guanine nucleotide exchange factor 1)
- Il2rb (interleukin 2 receptor subunit beta)
- Pik3r3 (phosphoinositide-3-kinase regulatory subunit 3)
- Fyn (FYN proto-oncogene, Src family tyrosine kinase)
- Pik3cb (phosphatidylinositol-4,5-bisphosphate 3-kinase, catalytic subunit beta)
- Il3 (interleukin 3)
- Il2ra (interleukin 2 receptor subunit alpha)
- Il2 (interleukin 2)
- Stat5a (signal transducer and activator of transcription 5A)
- Sos1 (SOS Ras/Rac guanine nucleotide exchange factor 1)
- Shc1 (SHC adaptor protein 1)
- Pik3ca (phosphatidylinositol-4,5-bisphosphate 3-kinase, catalytic subunit alpha)
- Syk (spleen associated tyrosine kinase)
- Jak1 (Janus kinase 1)
- Csf2rb (colony stimulating factor 2 receptor subunit beta)
- Pik3r2 (phosphoinositide-3-kinase regulatory subunit 2)
- Prkaca (protein kinase cAMP-activated catalytic subunit alpha)
- Il3ra (interleukin 3 receptor subunit alpha)
- Cbl (Cbl proto-oncogene)
- Grb2 (growth factor receptor bound protein 2)
- Jak3 (Janus kinase 3)
- Pik3r1 (phosphoinositide-3-kinase regulatory subunit 1)
- Csf2 (colony stimulating factor 2)
- Pik3cd (phosphatidylinositol-4,5-bisphosphate 3-kinase, catalytic subunit delta)
- Inpp5d (inositol polyphosphate-5-phosphatase D)
- Vav1 (vav guanine nucleotide exchange factor 1)
- Stat5b (signal transducer and activator of transcription 5B)
- Crk (CRK proto-oncogene, adaptor protein)
- Ywhaz (tyrosine 3-monooxygenase/tryptophan 5-monooxygenase activation protein, zeta)
- Lyn (LYN proto-oncogene, Src family tyrosine kinase)
- Ptpn6 (protein tyrosine phosphatase, non-receptor type 6)
- Tec (tec protein tyrosine kinase)
- Il5 (interleukin 5)
- Jak2 (Janus kinase 2)
- Ptpn11 (protein tyrosine phosphatase, non-receptor type 11)
- Gab2 (GRB2-associated binding protein 2)
- Inppl1 (inositol polyphosphate phosphatase-like 1)
- Hck (HCK proto-oncogene, Src family tyrosine kinase)
- Crkl (CRK like proto-oncogene, adaptor protein)
- Yes1 (YES proto-oncogene 1, Src family tyrosine kinase)

Pathway: Interleukin-3, Interleukin-5 and GM-CSF signaling
Identifier: R-RNO-512988.1
